Transcription factor: VHL (von Hippel-Lindau tumor suppressor)
Species: Homo sapiens
Database: TFLink, small-scale evidence

Targets (21):
- ANGPT2 (angiopoietin 2): inferred by curator [TRRUST]; PMID 29087512, 12434420
- AR (androgen receptor): inferred by curator [TRRUST]; PMID 23961993, 29087512
- BHLHE40 (basic helix-loop-helix family member e40): inferred by curator [TRRUST]; PMID 29087512, 11278694
- CA12 (carbonic anhydrase 12): inferred by curator [TRRUST]; PMID 29087512, 9770531
- CA9 (carbonic anhydrase 9): inferred by curator [TRRUST]; PMID 29087512, 15754010
- CCND1 (cyclin D1): inferred by curator [TRRUST]; PMID 29087512, 19238077
- CDKN1B (cyclin dependent kinase inhibitor 1B): inferred by curator [TRRUST]; PMID 29087512, 10778984
- CDKN1C (cyclin dependent kinase inhibitor 1C): inferred by curator [TRRUST]; PMID 29087512, 15824735
- COL4A2 (collagen type IV alpha 2 chain): inferred by curator [TRRUST]; PMID 29087512, 17700531
- CXCR4 (C-X-C motif chemokine receptor 4): inferred by curator [TRRUST]; PMID 29087512, 13679920
- DAB2 (DAB adaptor protein 2): inferred by curator [TRRUST]; PMID 29087512, 15824735
- HIF1A (hypoxia inducible factor 1 subunit alpha): inferred by curator [TRRUST]; PMID 11987242, 11727931, 29087512, 19238077
- IGF1R (insulin like growth factor 1 receptor): inferred by curator [TRRUST]; PMID 19509240, 29087512, 17486080
- KLF10 (KLF transcription factor 10): inferred by curator [TRRUST]; PMID 18359287, 29087512
- NMU (neuromedin U): inferred by curator [TRRUST]; PMID 21791076, 29087512
- SPARC (secreted protein acidic and cysteine rich): inferred by curator [TRRUST]; PMID 29087512, 15824735
- TCF4 (transcription factor 4): inferred by curator [TRRUST]; PMID 29087512, 16407833
- TCF7L2 (transcription factor 7 like 2): inferred by curator [TRRUST]; PMID 29087512, 16407833
- TFRC (transferrin receptor): inferred by curator [TRRUST]; PMID 29087512, 15985433
- TP53 (tumor protein p53): inferred by curator [TRRUST]; PMID 22071692, 29087512
- VEGFA (vascular endothelial growth factor A): inferred by curator [TRRUST]; PMID 19801654, 9689663, 12539169, 7533661, 8625303, 10581162 and 7 more
